Gene set: Osteoblast Bone Human
Species: Homo sapiens
Database: Enrichr library CellMarker 2024
Set type: marker genes of a cell type
Resource: http://bio-bigdata.hrbmu.edu.cn/CellMarker/

Genes (27):
- NFIL3 (nuclear factor, interleukin 3 regulated)
- COL1A1 (collagen type I alpha 1 chain)
- PTPRC (protein tyrosine phosphatase receptor type C)
- PTH1R (parathyroid hormone 1 receptor)
- WDR5 (WD repeat domain 5)
- TOP2A (DNA topoisomerase II alpha)
- TNFRSF11A (TNF receptor superfamily member 11a)
- RUNX2 (RUNX family transcription factor 2)
- NT5E (5'-nucleotidase ecto)
- SOX9 (SRY-box transcription factor 9)
- OCSTAMP (osteoclast stimulatory transmembrane protein)
- TCIRG1 (T cell immune regulator 1, ATPase H+ transporting V0 subunit a3)
- PCNA (proliferating cell nuclear antigen)
- SP7 (Sp7 transcription factor)
- ALCAM (activated leukocyte cell adhesion molecule)
- ITGAV (integrin subunit alpha V)
- THY1 (Thy-1 cell surface antigen)
- EBF2 (EBF transcription factor 2)
- TBX5 (T-box transcription factor 5)
- COL2A1 (collagen type II alpha 1 chain)
- OSCAR (osteoclast associated Ig-like receptor)
- MKI67 (marker of proliferation Ki-67)
- CD44 (CD44 molecule (IN blood group))
- TBX2 (T-box transcription factor 2)
- DLX5 (distal-less homeobox 5)
- CDH11 (cadherin 11)
- TBX3 (T-box transcription factor 3)
